Organism: Mus musculus
Source: miEAA, GO Annotations indirect mature

microRNAs (15):
mmu-miR-30a-5p, mmu-miR-297c-5p, mmu-miR-466n-3p, mmu-miR-124-3p, mmu-miR-694, mmu-miR-466k, mmu-miR-466i-5p, mmu-miR-7b-5p, mmu-miR-297b-5p, mmu-miR-297a-5p, mmu-miR-466l-5p, mmu-miR-1264-3p, mmu-miR-2183, mmu-miR-136-5p, mmu-miR-466d-5p

microRNA set: outer dense fiber (GO:0001520)
